# STK40 (serine/threonine kinase 40)

Organism: Homo sapiens
Source: KEA3, PhosphoNetworks.rawKSI library
Content: substrates found on protein microarrays (PhosphoNetworks)

Substrates (79):
- HIRIP3 (HIRA interacting protein 3)
- WWP1 (WW domain containing E3 ubiquitin protein ligase 1)
- MDM4 (MDM4 regulator of p53)
- ALG13 (ALG13 UDP-N-acetylglucosaminyltransferase subunit)
- CTTN (cortactin)
- TIMM23 (translocase of inner mitochondrial membrane 23)
- RCHY1 (ring finger and CHY zinc finger domain containing 1)
- MBNL3 (muscleblind like splicing regulator 3)
- ZSCAN20 (zinc finger and SCAN domain containing 20)
- FAM193B (family with sequence similarity 193 member B)
- UBE2E2 (ubiquitin conjugating enzyme E2 E2)
- ARHGAP20 (Rho GTPase activating protein 20)
- MYRF (myelin regulatory factor)
- RBM46 (RNA binding motif protein 46)
- PSMA6 (proteasome 20S subunit alpha 6)
- ZHX1 (zinc fingers and homeoboxes 1)
- SSBP4 (single stranded DNA binding protein 4)
- CAMKK1 (calcium/calmodulin dependent protein kinase kinase 1)
- GADD45A (growth arrest and DNA damage inducible alpha)
- NFATC3 (nuclear factor of activated T cells 3)
- CNOT6 (CCR4-NOT transcription complex subunit 6)
- ZNF428 (zinc finger protein 428)
- EIF4B (eukaryotic translation initiation factor 4B)
- TSC22D4 (TSC22 domain family member 4)
- MED28 (mediator complex subunit 28)
- GNA12 (G protein subunit alpha 12)
- LIG1 (DNA ligase 1)
- SSBP3 (single stranded DNA binding protein 3)
- ANKRD1 (ankyrin repeat domain 1)
- PDS5A (PDS5 cohesin associated factor A)
- SOX10 (SRY-box transcription factor 10)
- MTA1 (metastasis associated 1)
- PPIE (peptidylprolyl isomerase E)
- HLCS (holocarboxylase synthetase)
- FOXN3 (forkhead box N3)
- UHMK1 (U2AF homology motif kinase 1)
- NOC2L (NOC2 like nucleolar associated transcriptional repressor)
- NCBP2 (nuclear cap binding protein subunit 2)
- HNRNPK (heterogeneous nuclear ribonucleoprotein K)
- NSRP1 (nuclear speckle splicing regulatory protein 1)
- PPP1R13L (protein phosphatase 1 regulatory subunit 13 like)
- TRIP10 (thyroid hormone receptor interactor 10)
- NFYB (nuclear transcription factor Y subunit beta)
- MAPK7 (mitogen-activated protein kinase 7)
- TOB2 (transducer of ERBB2, 2)
- MLX (MAX dimerization protein MLX)
- ABI2 (abl interactor 2)
- IRF3 (interferon regulatory factor 3)
- MAGEA9 (MAGE family member A9)
- RSBN1 (round spermatid basic protein 1)
- WDR45B (WD repeat domain 45B)
- ZNF502 (zinc finger protein 502)
- MXD1 (MAX dimerization protein 1)
- STK16 (serine/threonine kinase 16)
- RFC5 (replication factor C subunit 5)
- ZNF410 (zinc finger protein 410)
- EXOSC7 (exosome component 7)
- PINX1 (PIN2 (TERF1) interacting telomerase inhibitor 1)
- EIF4A2 (eukaryotic translation initiation factor 4A2)
- EIF4A3 (eukaryotic translation initiation factor 4A3)
- CSRP3 (cysteine and glycine rich protein 3)
- VAMP3 (vesicle associated membrane protein 3)
- CRY1 (cryptochrome circadian regulator 1)
- SHC3 (SHC adaptor protein 3)
- RET (ret proto-oncogene)
- ASPSCR1 (ASPSCR1 tether for SLC2A4, UBX domain containing)
- SUCLG1 (succinate-CoA ligase GDP/ADP-forming subunit alpha)
- MT-CO1 (mitochondrially encoded cytochrome c oxidase I)
- EP400 (E1A binding protein p400)
- PRDM1 (PR/SET domain 1)
- CPSF3 (cleavage and polyadenylation specific factor 3)
- ALG1 (ALG1 chitobiosyldiphosphodolichol beta-mannosyltransferase)
- AGFG2 (ArfGAP with FG repeats 2)
- SFMBT1 (Scm like with four mbt domains 1)
- NEUROD1 (neuronal differentiation 1)
- RBM17 (RNA binding motif protein 17)
- BOLA1 (bolA family member 1)
- MAGEB6 (MAGE family member B6)
- NFATC4 (nuclear factor of activated T cells 4)
